Phenotype: absent lymph nodes
Species: Mus musculus
Database: Mouse Genome Informatics, Mammalian Phenotype annotations of single-gene genotypes
Description: absence of the oval or bean shaped bodies located along the lymphatic system that consist of densely packed lymphocytes, lymph fluid and connective tissue; these are the sites where acquired immune responses are launched
Identifier: MP:0008024
Parent terms: is a abnormal lymph node morphology

Genes whose perturbation gives this phenotype (17):
- Col10a1 (collagen, type X, alpha 1): Col10a1<tm1Bhr>/Col10a1<tm1Bhr> PMID:10811836
- Cxcr5 (C-X-C motif chemokine receptor 5): Cxcr5<tm1Lipp>/Cxcr5<tm1Lipp> PMID:10917533
- Fbxw9 (F-box and WD-40 domain protein 9): Fbxw9<tm1a(EUCOMM)Wtsi>/Fbxw9<tm1a(EUCOMM)Wtsi>
- Id2 (inhibitor of DNA binding 2): Id2<tm1Yyk>/Id2<tm1Yyk> PMID:17452521; Id2<tm1Ago>/Id2<tm1Ago> PMID:17086188
- Il7 (interleukin 7): Il7<tm1Dnax>/Il7<tm1Dnax> PMID:7699333
- Jak3 (Janus kinase 3): Jak3<tm1Tks>/Jak3<tm1Tks> PMID:8777722; Jak3<tm1Ljb>/Jak3<tm1Ljb> PMID:9016869
- Lta (lymphotoxin A): Lta<tm1Tab>/Lta<tm1Tab> PMID:7636227; Lta/Tnf<tm1Jods>/Lta/Tnf<tm1Jods> PMID:9368616; Lta/Tnf<tm1Eug>/Lta/Tnf<tm1Eug> PMID:8671586; 2 more
- Ltb (lymphotoxin B): Ltb/Tnf/Lta<tm1Dvk>/Ltb/Tnf/Lta<tm1Dvk> PMID:12446781
- Map3k14 (mitogen-activated protein kinase kinase kinase 14): Map3k14<tm1Rds>/Map3k14<tm1Rds> PMID:11251123; Map3k14<m1Btlr>/Map3k14<m1Btlr>; Map3k14<aly>/Map3k14<aly> PMID:10319865; 1 more
- Mmp15 (matrix metallopeptidase 15): Mmp15<tm1b(KOMP)Wtsi>/Mmp15<tm1b(KOMP)Wtsi>
- Mogs (mannosyl-oligosaccharide glucosidase): Mogs<tm1(KOMP)Vlcg>/Mogs<+>
- Psmb10 (proteasome (prosome, macropain) subunit, beta type 10): Psmb10<Tub6>/Psmb10<Tub6> PMID:29654304
- Relb (Relb proto-oncogene, NFKB subunit): Relb<Tg(H2-K1/GH1)106Bri>/Relb<Tg(H2-K1/GH1)106Bri> PMID:12810685
- Rorc (RAR-related orphan receptor gamma): Rorc<tm2Litt>/Rorc<tm2Litt> PMID:14691482; Rorc<tm1Litt>/Rorc<tm1Litt> PMID:28846085; Rorc<tm1Amj>/Rorc<tm1Amj> PMID:10963675
- Tnf (tumor necrosis factor): Lta/Tnf<tm1Jods>/Lta/Tnf<tm1Jods> PMID:9368616; Lta/Tnf<tm1Eug>/Lta/Tnf<tm1Eug> PMID:8671586; Ltb/Tnf/Lta<tm1Dvk>/Ltb/Tnf/Lta<tm1Dvk> PMID:12446781
- Tnfrsf11a (tumor necrosis factor receptor superfamily, member 11a, NFKB activator): Tnfrsf11a<tm1Imx>/Tnfrsf11a<tm1Imx> PMID:10500098; Tnfrsf11a<tm1.2Pngr>/Tnfrsf11a<tm1.2Pngr> PMID:19940926
- Tnfsf11 (tumor necrosis factor (ligand) superfamily, member 11): Tnfsf11<tles>/Tnfsf11<tles> PMID:22068587
